Organism: Homo sapiens
Source: Harmonizome dataset Achilles Cell Line Gene Essentiality Profiles
Set type: cell line
Association: gene-cell line associations by sensitivity of cell line to gene knockdown
Measurement: relative cell proliferation

Increased fitness (250):
KLK11, FBXO11, GHSR, TTF2, PRDM5, GPR15, RNF181, RASA2, TRIP11, MELTF, PPT1, LYPLAL1, HTR6, MINK1, ACOT4, ARHGAP17, POLN, MCTP1, SOX4, PRCC, HIBCH, EFHB, ASRGL1, RALGAPA1, TNFSF11,
SFN, AKR1E2, FDPS, ABAT, RBMS1, FER, HS6ST2, UNC5C, P2RY10, GPRC5C, INSR, PPP1R15B, HS3ST3B1, IRF9, CXCL10, SULT2A1, YME1L1, TLE3, SDK1, SLC9A2, PDS5B, CHRNA4, CYP2R1, SDHC, BLOC1S1-RDH5,
NUDT9, PPM1G, IGSF8, FXYD1, KRTAP10-5, PIN1P1, KLK15, UBL4A, OR4D1, MED20, ANK2, CAPN7, GPX4, CHEK2, WNT9B, SLCO1B7, CHI3L1, DNMT1, HSDL2, ATP2B1, GUCY2F, AMPD3, DDIT4, TFCP2L1, FBXO3,
SPATA8, SPATS2L, OR2S2, ACOX1, PGD, ACP6, CSNK1G3, PPP1R1A, TEC, RDH5, GTF2A2, SEC22C, ZNF227, VEZF1, HOXC10, HES6, TRIM24, RAB36, ADARB2, DNM2, ACSL6, CDKN1A, MCTS1, DELEC1, SUB1,
BST1, H2BC14, STAT5A, RNF25, PIN1, TXNDC17, ENTPD2, LIPM, KLRC3, NTAN1, PLOD2, TRAFD1, VPS28, CUL5, GPM6B, UGT2B28, ABHD16B, ABCC5, THBS1, PTGFR, H3C7, ALG1, PPFIA2, DIAPH2, ZNF197,
TMEM33, PIR, SLA2, PTPN6, HLA-DRB1, USP1, MAPK4, TNFAIP8, ZNF322, HLA-DRB4, GFOD1, PHKB, PTPRM, TMC7, UTRN, GVINP1, CSK, RPS6KA1, MCHR1, ULBP1, GPR141, CHD9, P3H1, DNAJB12, BCL2L11,
SENP3, DMRT1, RIC8B, SRD5A1, RAPGEFL1, ARHGEF1, NDUFC2-KCTD14, ILF2, ECEL1, ANTXR1, TOPORS, ZNF432, BMP7, EAF2, SPTLC1, NUDT13, DCTN4, ADCY7, GPR132, SPOCK1, UBL3, BCL9L, DRD3, SKIL, SUCLG2,
UBA3, PPME1, WDR44, ANXA1, RNF144B, KLK12, SNRPD2, MAGI1, ABCA6, EFEMP2, DHRS4L2, OSR1, CD302, PLXNB1, CES5A, SNX1, EGFR, CASP14, ZNF711, EBAG9, H2AJ, RNPEP, CDKL1, FARS2, PARP6,
USP17L5, TBP, H1-2, PHF3, TTLL1, RAB1B, IVD, VN1R1, SFTPB, PTPRC, LRCH4, UBA2, ZNF563, EDF1, FGF22, DHRS4, INPP5D, PPP1R16B, CYP11A1, PCSK4, ZNF513, HLA-DRB6, CCNB1, ADH1B, TMOD4,
GRAP, ICAM5, HSD17B11, NOXA1, TCF3, KCNA6, ZNF621, ARID1A, PTPN7, PLAGL1, USP21, NDUFB3, UBAP2, POR, RPS6KA3, UBE2L3, USP17L4, TSC2, SOHLH1, APLP1, IL18R1, CALU, KLF15, AMELX, PPT2-EGFL8

Decreased fitness (258):
CUL3, PKD2, NUP160, CDK18, NFATC3, H2BC3, RAD17, BATF, ISCU, MBNL1, LMNB1, ATP6V0D2, INTS12, CALN1, GK, PPFIA3, LYZL1, SCN1B, PHF6, MSL2, AADAT, ZNF773, ANKFY1, RHPN1, SLC6A10P,
BMP8A, ENAH, ANXA7, PNP, INTS3, COL11A1, ZNF398, PPIH, NAMPT, SRP9, TFRC, ZFP64, MYH9, BCKDHA, DNAJA3, OCM, PLA2R1, TMLHE, NFE2L2, MATR3, AANAT, ATOH7, ABCB7, FMNL1, EIF6,
OR1G1, CDC42, LMNA, POLRMT, ZNF611, NOP16, SP3, PPP1R12A, FCER1A, AP3S1, ADGRD1, DYRK1B, UBE2H, GRIN2B, NR0B2, SLC33A1, DHX8, KAT8, SORBS1, ATP5F1D, ARF4, GJA9-MYCBP, CALML4, CSF1, MBD6,
UHMK1, MAD2L1, CLEC3B, PDLIM5, CES1, SCYL3, ITGA7, SMAD9, GRAP2, ARHGEF15, ZSCAN10, TMEM126B, CPN1, NAA20, CIITA, RBM26, APOBEC3H, METAP1, KHDRBS1, PCDHGA5, EPRS1, TAF1A, PPP1CB, SFSWAP, SLC26A1,
DDX3X, HOXC8, TAS2R31, EIF3J, SLC22A12, RWDD2A, DCST1, TCERG1L, MUCL3, KCNT2, TAS2R42, CCND3, IRF2BPL, RPN1, EIF4E, YWHAZ, TMEM209, NTRK3, PRKDC, SLC12A3, IFNA14, GEMIN2, PMF1, VPS13D, B4GALT7,
UHRF2, BIRC6, DDX17, COG2, CFD, PEX3, UBQLN4, F9, KCNJ4, SP4, NUP205, HOXA13, ZNF692, RBMX, KCNA1, RBMXL1, STX12, VHL, AGAP2, ZNF708, KIF5B, TIGD6, KRR1, KHDRBS2, NANP,
USP32, BRIP1, ZNF234, CD79A, F3, BCAR3, MAP3K4, PAQR3, NR6A1, PRKCE, SP7, IRF6, SYNPR, ATP5F1C, C8A, ARF5, MOCS3, NXF1, ZNF107, ROBO3, BRCC3, MAP4K2, MAN1A1, RREB1, RAB11FIP3,
POLR2B, DLX6, SMC1A, BPGM, RASSF2, TOPBP1, PRPF6, TUBD1, LYAR, PSMD11, ADAM22, BCL2L2-PABPN1, EIF4G1, GRIA4, PSMC2, URM1, DCT, MEST, SLC12A5, EBNA1BP2, PITPNM1, SNAPC4, SHLD2, CRLF3, HYOU1,
NCLN, GATA6, UBE4B, PNLIPRP1, PLPP4, PAQR5, MIB1, SLC25A20, SLCO4A1, NUP54, POLA2, LCK, RAB3A, NDUFA5, FDX1, LOC100506859, ESPL1, MPL, ERI1, RFC2, GPR174, KDM5D, SSX3, SLC39A7, CENPF,
PLXNB2, HSPA1A, ZNF135, PCGF6, TFB2M, AFF1, PSMD8, GABBR2, ANGPT2, SSBP2, FH, LBR, MMP27, CHUK, UGDH, ADK, COL4A2, SBNO1, HIPK4, S100A13, CYP4F22, SHPRH, UQCRC2, EXOSC8, REXO2,
PABPN1, SRRT, DDX52, STX5, ZNF148, MGAT4C, HCCS, FOXD1

Gene list: NCIH838
